Disease: deafness, dystonia, and cerebral hypomyelination
Species: Xenopus tropicalis
Database: Alliance of Genome Resources disease annotations
Description: A syndrome characterized by motor and intellectual disabilities, dystonia, sensorineural deafness, white-matter changes and disorganization of the Golgi apparatus that has material basis in heterozygous mutation in the BCAP31 gene on chromosome Xq28.
Identifier: DOID:0112123
Synonyms: BCAP31-related condition; contiguous Abcd1/Dxs1375e deletion syndrome; DDCH; severe motor and intellectual disabilities-sensorineural deafness-dystonia syndrome; severe motor and intellectual disabilities-sensorineural hearing loss-dystonia syndrome
Parent terms: is a X-linked dominant disease; is a chromosomal disease; is a syndrome; is a Multiple Abnormalities
Evidence codes: IEA electronic annotation

Associated genes (1):
- bcap31 (B cell receptor associated protein 31): implicated via orthology, IEA based on BCAP31 (Hsa)
